# CARDIAC VALVULAR DYSPLASIA 2

Organism: Homo sapiens
Source: Rat Genome Database disease ontology annotations
Evidence codes: IAGP association of genotype and phenotype

This disease is characterized primarily by congenital stenosis and insufficiency of the semilunar valves.

Genes annotated directly (1):
- ADAMTS19 (ADAM metallopeptidase with thrombospondin type 1 motif 19): IAGP from ClinVar; IAGP from OMIM; IAGP from ClinVar PMID:25741868

Identifier: DOID:9001576
Synonyms: CVDP2
Parent terms: is a Cardiac Valvular Dysplasia
